Gene list: Bulimia Nervosa
Species: Homo sapiens
Database: Harmonizome dataset CTD Gene-Disease Associations
Description: An eating disorder that is characterized by a cycle of binge eating (BULIMIA or bingeing) followed by inappropriate acts (purging) to avert weight gain. Purging methods often include self-induced VOMITING, use of LAXATIVES or DIURETICS, excessive exercise, and FASTING. (Experimental Factor Ontology, EFO_0005204)
Link: http://ctdbase.org/detail.go?type=disease&acc=MESH:D052018
Set type: disease
Association: gene-disease associations by manual literature curation
Measurement: association by literature curation

Genes (8):
- BULN (Bulimia nervosa, susceptibility to)
- BDNF (brain derived neurotrophic factor)
- HTR2A (5-hydroxytryptamine receptor 2A)
- KCNH2 (potassium voltage-gated channel subfamily H member 2)
- TH (tyrosine hydroxylase)
- CYP2D6 (cytochrome P450 family 2 subfamily D member 6 (gene/pseudogene))
- CYP3A4 (cytochrome P450 family 3 subfamily A member 4)
- NPY (neuropeptide Y)
